Set: ADNP syndrome ORPHA:404448
Species: Homo sapiens
Database: Enrichr library Orphanet Augmented 2021
Set type: genes associated with a disease
Resource: http://www.orphadata.org/

Genes (101):
ADNP, ANKRD17, AP1G1, BAZ1B, BCL9, BPTF, CAND1, CAPRIN1, CBX5, CDK12, CHD4, CHD6, CHD8, CKAP5, CLTC, CNOT1, CNOT6, CPSF6, DDX42, DHX36, DHX9, DIDO1, DROSHA, EIF3A, EIF4G2,
EP400, GPATCH8, GTF2I, GTF3C4, HNRNPA3, HNRNPH1, HNRNPR, HNRNPU, HUWE1, ILF3, IPO7, IPO9, IREB2, KHDRBS1, KMT2A, KPNB1, LARP1, LRPPRC, MARCHF6, MATR3, MED13, MED14, MORC2, MSI2, NCOA6,
NPEPPS, NUCKS1, NUP153, PAPOLA, PCBP2, PDS5A, POGZ, PRKDC, PRPF8, PRRC2B, PRRC2C, PSME4, PUM2, QSER1, RALGAPB, RBM12, RFX7, RPRD2, SCAF8, SET, SETD5, SFPQ, SMARCC1, SMG7, SNRNP200,
SON, SRSF6, SUPT16H, TASOR2, TIAL1, TNRC6A, TOP2B, TPR, TRIM33, TRRAP, TSLIG3B, U2SURP, UBAP2L, UBR5, UBXN7, USP34, USP7, WNK1, XPO1, YLPM1, ZC3H11A, ZMYM2, ZMYM4, ZNF507, ZNF609,
ZNF664
